# embryonic axis specification

Organism: Gallus gallus
Source: Gene Ontology annotations
Aspect: biological process
Evidence codes: IEA electronic annotation

The establishment, maintenance and elaboration of a pattern along a line or a point in an embryo.

Genes annotated directly (2):
- CHRD (chordin): involved in, IEA
- COBL (cordon-bleu WH2 repeat protein): involved in, IEA

Further genes annotated to more specific terms (13):
LOC121107539 MESP1 MESP2 PLD6 PTCH1 RIPPLY2 SMAD6 TASOR TBX3 TDRD1 TDRD5 TDRD7 TDRKH

Identifier: GO:0000578
Parent terms: is a axis specification; is a embryonic pattern specification
Child terms with annotated genes: zygotic specification of dorsal/ventral axis (1); anterior/posterior axis specification, embryo (8); neural plate axis specification (1); somite rostral/caudal axis specification (3)
